Organism: Homo sapiens
Source: CellMarker 2.0
Tissue: Neocortex
Condition: normal

Marker genes (1):
- EOMES (eomesodermin): experiment (PMID 34616070)

Cell type: Intermediate progenitor cell, Neocortex
Papers: An atlas of cortical arealization identifies dynamic molecular signatures. Nature 2021 (PMID 34616070)
